# Rectal Neoplasms

Organism: Homo sapiens
Source: Comparative Toxicogenomics Database

Marker or mechanism genes (7):
- NRAS (NRAS proto-oncogene, GTPase): PMID 3102434
- TYMS (thymidylate synthetase): PMID 16931962
- CDKN1B (cyclin dependent kinase inhibitor 1B): PMID 15525823
- EGFR (epidermal growth factor receptor): PMID 16839708
- MCC (MCC regulator of Wnt signaling pathway): PMID 8071957
- APC (APC regulator of Wnt signaling pathway): PMID 11766074, 8071957
- MUC2 (mucin 2, oligomeric mucus/gel-forming): PMID 12468628

Identifier: MESH:D012004
